microRNA set: diacylglycerol cholinephosphotransferase activity (GO:0004142)
Species: Homo sapiens
Database: miEAA, GO Annotations indirect mature

microRNAs (20):
- hsa-miR-183-5p
- hsa-miR-324-5p
- hsa-miR-23b-3p
- hsa-miR-545-5p
- hsa-miR-6770-5p
- hsa-miR-124-3p
- hsa-miR-186-5p
- hsa-miR-215-5p
- hsa-miR-100-3p
- hsa-miR-3133
- hsa-miR-1253
- hsa-miR-16-5p
- hsa-miR-192-5p
- hsa-miR-223-3p
- hsa-miR-26a-5p
- hsa-miR-335-5p
- hsa-miR-375-3p
- hsa-miR-580-3p
- hsa-miR-670-3p
- hsa-miR-4797-3p
